Gene list: Peripheral Arterial Stenosis
Species: Homo sapiens
Database: Enrichr library GeDiPNet 2023
Set type: genes associated with a disease
Resource: http://gedipnet.bicnirrh.res.in/

Genes (27):
- ABCG5 (ATP binding cassette subfamily G member 5)
- ABCG8 (ATP binding cassette subfamily G member 8)
- ACTA2 (actin alpha 2, smooth muscle)
- AGXT (alanine--glyoxylate aminotransferase)
- APOB (apolipoprotein B)
- APOE (apolipoprotein E)
- ELN (elastin)
- FBN1 (fibrillin 1)
- FOXE3 (forkhead box E3)
- JAK2 (Janus kinase 2)
- LDLR (low density lipoprotein receptor)
- LDLRAP1 (low density lipoprotein receptor adaptor protein 1)
- LMNA (lamin A/C)
- LOX (lysyl oxidase)
- MAT2A (methionine adenosyltransferase 2A)
- MFAP5 (microfibril associated protein 5)
- MPL (MPL proto-oncogene, thrombopoietin receptor)
- MYH11 (myosin heavy chain 11)
- MYLK (myosin light chain kinase)
- PCSK9 (proprotein convertase subtilisin/kexin type 9)
- PRKG1 (protein kinase cGMP-dependent 1)
- SMAD3 (SMAD family member 3)
- TGFB2 (transforming growth factor beta 2)
- TGFB3 (transforming growth factor beta 3)
- TGFBR1 (transforming growth factor beta receptor 1)
- TGFBR2 (transforming growth factor beta receptor 2)
- THPO (thrombopoietin)
